Compounds and their targets, DrugCentral
Organism: Bacillus sp.

bedaquiline: ATP synthase subunit c (atpE; pKd 6.3; enzyme)
